Gene list: PMC10289641-medi-102-e34034-s001.pdf-1-SMAD4 SMAD4
Species: Homo sapiens
Database: Enrichr library Rummagene transcription factors
Study: PMC10289641
Set type: gene sets mined from supplementary tables of open-access papers
Resource: https://rummagene.com/

Genes (14):
- SMARCA1 (SNF2 related chromatin remodeling ATPase 1)
- SMARCA4 (SWI/SNF related BAF chromatin remodeling complex subunit ATPase 4)
- SMARCB1 (SWI/SNF related BAF chromatin remodeling complex subunit B1)
- SMARCD1 (SWI/SNF related BAF chromatin remodeling complex subunit D1)
- SMO (smoothened, frizzled class receptor)
- SMYD3 (SET and MYND domain containing 3)
- SNCAIP (synuclein alpha interacting protein)
- SOCS1 (suppressor of cytokine signaling 1)
- SOD2 (superoxide dismutase 2)
- SOS1 (SOS Ras/Rac guanine nucleotide exchange factor 1)
- SOX10 (SRY-box transcription factor 10)
- SOX2 (SRY-box transcription factor 2)
- SOX4 (SRY-box transcription factor 4)
- SOX9 (SRY-box transcription factor 9)
